deoxyinosine catabolic process
Candida albicans SC5314, Gene Ontology annotations

The chemical reactions and pathways resulting in the breakdown of deoxyinosine, hypoxanthine deoxyriboside.

Identifier: GO:0006149
Synonyms: deoxyinosine breakdown; deoxyinosine catabolism; deoxyinosine degradation
Parent terms: is a deoxyinosine metabolic process; is a 2'-deoxyribonucleoside catabolic process; is a purine deoxyribonucleoside catabolic process
Aspect: biological process
Evidence codes: IBA biological aspect of ancestor

Genes annotated directly (1):
- PNP1 (purine-nucleoside phosphorylase): involved in, IBA
